Organism: Homo sapiens
Source: TransmiR v3, ChIP-seq

Level 1: binding at a predicted promoter (1):
- hsa-mir-4485

Transcription factor: CDK11A (cyclin dependent kinase 11A)
